# CP-55940

Organism: Homo sapiens
Source: DSigDB
Evidence: PubChem bioassay activity

Targets (13):
- ADAM10 (ADAM metallopeptidase domain 10)
- ATAD5 (ATPase family AAA domain containing 5): Potency 16.3535 uM
- ATXN2 (ataxin 2): Potency 10.0 uM
- CYP2C9 (cytochrome P450 family 2 subfamily C member 9): Potency 25.1189 uM
- DRD3 (dopamine receptor D3)
- IDH1 (isocitrate dehydrogenase (NADP(+)) 1): Potency 2.5929 uM
- IL1B (interleukin 1 beta)
- KCNH2 (potassium voltage-gated channel subfamily H member 2): Potency 8.9125 uM
- KCNK3 (potassium two pore domain channel subfamily K member 3)
- OPRM1 (opioid receptor mu 1)
- PPP5C (protein phosphatase 5 catalytic subunit)
- SMAD3 (SMAD family member 3): Potency 12.5893 uM
- TDP1 (tyrosyl-DNA phosphodiesterase 1): Potency 18.3564 uM; Potency 20.5962 uM
